Transcription factor: MYC (MYC proto-oncogene, bHLH transcription factor) (part 4 of 5)
Species: Homo sapiens
Database: TFLink, small- and large-scale evidence

Targets, continued:
ACVR2A, SLC8A2, TYSND1, RTL8A, IMPG1, SMG1, TSC22D1, CTSF, SMOC2, B3GNT9, EPS15, CORO1A, MICOS13, VPS4B, PEMT, ZMYND11, HOXB8, DGKA, GPR68, NACC2, SLC32A1, FTHL17, SLMAP, SYN2, ARF3,
KANTR, TRAJ28, MPC1, C6orf136, NUP205, GART, SNRPF, SRGAP3, GRB14, PNMA5, SIAE, UCHL1, PHF2, ABCA12, SREK1, SF3A3, BHMT, PRMT2, SERPINC1, ZNF839, SPATA45, PLIN2, CCL25, SECISBP2, ZNG1A,
KIF23, IL10RA, RBM34, F12, P4HTM, SLC8A3, SF3A2, CCR4, TPRG1, HAUS5, GREP1, PUS7L, TIRAP, THAP6, TTLL10, DCHS1, PNMA2, KLHL27, SLC25A1, SDCCAG8, EPO, FOXL2NB, SCGB1A1, TRMT13, PCDHA13,
HAND1, AUP1, SNED1, RECK, LURAP1, MORF4L2, CES1, PPP1R37, GPBP1L1, SLC26A9, MOCS2, PNKD, RABEP2, PPP3R1, CCP110, KIR2DL4, SRSF5, UBAP2L, TAMM41, PLEKHF1, COL11A1, RET, KATNB1, NMT1, OGFR,
NUP88, XCR1, SPTLC3, SLFNL1, SUGCT, SP4, NTF4, SETMAR, DEFB135, KRTAP5-5, SOX2, OPALIN, KCNJ4, MEPCE, HRH1, SRSF4, TCF12, PLCXD2, SLC15A1, LMNA, ASB16, SDCBP, ABHD3, FOS, GPR174,
CCDC125, GPRIN3, HSP90AA2P, RIDA, EIF1AX, ACO1, PSMD13, CELF4, HSP90AB1, CNN3, CHD8, INTS8, OOEP, MAGEB2, PKNOX2, DDHD1, ANKRD23, ARHGAP28, CALML6, MSX1, FHL1, NPR1, BRIX1, CIAO2B, SNRPA,
CCNE2, MT1X, APBB1IP, IQCE, ABCA4, MPP1, CTLA4, LOC112694756, SPO11, BASP1, PARD6G, SRSF1, HDLBP, ACTR10, ZNF347, PIWIL4, ST3GAL6, PPP1R14B, SAMM50, NOAZFP, ANKRD50, SHMT1, TTLL1, MICU2, CYB5R1,
ZNF211, RNF135, PSME1, GOSR1, FBLIM1, PDLIM1, GASK1B, KIAA0753, TRAJ4, NCAN, NABP1, ZNF609, TMCC3, MACIR, ATG14, NCBP2, CCNB1IP1, TRAJ47, F2, SSR2, ZBTB7A, TRPT1, TRBV20-1, CRTC3, TNFRSF25,
NHLH1, ZFYVE9, PIGM, NDUFAF1, NR2E3, NFIL3, MAPK8IP2, EVPLL, CBX4, ATP10A, IL36R, KDM5D, CORO7, CYP2F1, TRAV5, FRK, KRTAP7-1, MT-CYB, IL18RAP, EOMES, PTPRR, L2HGDH, C11orf42, MS4A6E, SFMBT1,
RTKN2, MPIG6B, PLK4, TMEM176A, PISD, KRTCAP2, RTL3, OTUD3, EHBP1, CUL4B, ARHGEF7, HTRA1, ZFP30, SYCP2, RNF122, PTRH2, LRRC40, MBD6, MYBBP1A, BRINP2, TMEM271, MANBA, MAGEA4, CCDC191, SMIM31,
SLC2A14, CTNNAL1, STRAP, IGKC, ZC3HAV1, GRIFIN, CISD3, NKIRAS2, GTF2H5, STRBP, RNF5, WDFY4, REM1, ARHGEF19, TAF8, TVP23A, TPM3, MSLNL, LRATD2, HMGN5, PGM2L1, MTPN, VSIG10L, SPATA6, CFAP206,
ANKS3, MRGPRX4, BNIPL, TAB1, SLC35A2, PDCD2, GREM1, IL2RB, KDM5B, ARL4D, NODAL, METTL9, ANXA2, CAMK2A, ALPP, IRF1, CHST7, PEX16, CDKN1C, SERHL2, JAG2, TRPC6, SH2B2, PRXL2B, RCC2,
CKLF-CMTM1, TBXA2R, ADAMTS9, SLC25A18, GPD1L, MAP3K1, ZSCAN9, ZNF585B, SMURF1, THNSL2, COL9A3, PI4KA, EIF4E, ATR, ARMH4, UNC5A, IFITM3, DCANP1, ACSM5, CEACAM5, TRPC4AP, SRSF7, FAM218A, TAL1, PARVB,
TMEM201, ABCC9, PIN4, EXOC6, DELEC1, PPP4R2, YTHDF3, PIM1, SMIM12, SVIP, KPNA1, DENND11, SYVN1, EXOC8, STPG2, SCLT1, SLC16A1, CACNB4, FKBPL, STX3, MLXIPL, TNFRSF1A, VPS36, OR7G3, SLC43A1,
ZNF710, TRNP1, PPP1R3G, SLC17A5, SP8, PIGW, OR6N2, HMGCL, USP34, YIPF5, SLC17A6, EDN2, MTA3, TEX11, PNPLA2, LLPH, PKHD1L1, RAG1, ULK3, PRF1, TAS2R5, CDH11, CCDC68, RUFY1, OR2AG2,
TTLL9, ITK, FBXO33, RBM5, MICU3, REM2, IL18R1, MORN2, SLC40A1, GSN, SOWAHA, USP33, ITM2B, SRSF11, TTYH3, RANGAP1, ZNF483, TSC2, HGF, KLRB1, PTPRG, CKMT2, PSG9, OPN4, CLDN2,
SNX1, PRKX, ETFRF1, ZNF488, TTK, SAA2, RNF13, YDJC, MFN1, DDIT3, BAALC, DNAL4, ZNF446, TIMM10B, PRRX2, KPTN, COMMD3-BMI1, LRP6, TRAV26-2, TOR3A, KLK10, RETREG2, UBE2O, SLC29A1, KYAT3,
MKNK1, ZIC1, CA2, SKP1, AGBL3, AXIN1, RNFT2, NRG4, FAM3C, RPAP2, GPR135, NDUFAB1, PMEPA1, C1orf198, MYZAP, MROH5, TAF1L, HS6ST1, ALMS1, DHX8, LMO2, EFCAB10, ANXA8, PLEKHJ1, S100A5,
SKIC8, GGCT, COG8, DNAJA1, PLOD3, C1orf210, ZNF747, SELENOP, FBXO41, TOM1, AFG2A, TXNDC5, RAPGEFL1, KRTAP12-1, AKR1B15, TRMT2A, FADS3, TLR7, TOMM20L, ELOA, TMA7, IGLC1, LBX1, PCDHB1, RFX1,
CD200R1, ATP5MG, SUPT4H1, WDTC1, YIPF3, RGS4, CSF3R, AANAT, TMEM223, VCPIP1, PTRH1, MZB1, GARIN2, GPNMB, SBNO1, OCRL, PCYT1B, SLC4A5, EIF4H, APOBEC1, NOC3L, PTGES, CYB5R4, PHKA2, KIZ,
HHIPL2, IRF9, BET1, DIPK1C, GCSAM, LOXL3, ITGAE, ZNF764, PCDHAC1, EPS8L2, IGFBP1, RGS14, GDF15, PLEKHM1, RRP7A, MOSPD3, GALE, DBT, MIIP, SGSM1, TMOD4, DKK2, BLOC1S4, HPD, MTFR2,
ADCYAP1R1, NLRC3, CCN6, KLHDC8B, CDCA8, TSPAN7, PTPRB, COX7A2L, RAB33B, CLBA1, AMDHD1, TAS2R14, SLC33A1, CA12, SFTPD, ANTXRL, TMED7, C2orf42, BOD1, DBNDD2, LDLRAD4, DNAAF2, TMEM88, CRYBA2, MUTYH,
SUPV3L1, MRPS26, NADK, BMP8B, PLXNA2, TPMT, CLIP3, PSME3, RPH3AL, TMEM74B, TXNL4B, SMARCB1, TJP3, UGT3A2, LGALS3, KIT, ARK2N, TMEM218, TRBV6-8, CARD11, MEDAG, MBNL2, GRB7, EDIL3, PLEKHA1,
SDHAF4, RHOF, STEEP1, MAP4K5, NDUFC2, ARTN, ENOPH1, NTF3, ICOS, PTF1A, HSPG2, SNRPC, CNTF, GPR37L1, KATNIP, BTBD1, HSPA9, BTN3A3, WDR62, GPR107, CAPN11, PIERCE2, PSG6, SLC66A1, GLT8D2,
TRAJ59, CCDC160, HAS2, SAFB2, MRPS14, APOL2, IFIT3, GTF2B, BRF2, PALM, CLN8, RBM33, MYOM3, DDX59, TMEM222, MSLN, VCAM1, RERGL, GAK, FFAR4, IGSF6, XKR7, ALK, CAMSAP2, SLC22A2,
DIRAS2, CMYA5, ZNF442, BANF1, KIAA0513, ODC1, HTR7, SLC25A11, RAB11B, POLE3, COL15A1, TBC1D17, CD79B, PPP4R1, SAP25, APC, NAA35, PSAPL1, UBE2L6, INCA1, SLK, ZFP92, NOP53, TOR1AIP1, TBATA,
MAFA, RBAK, EMID1, KDM3B, SLC2A13, CSGALNACT1, DDX20, ZSCAN32, PIRT, PLD4, IL1R2, RBM22, TAF4, ODAD4, ETS1, SENP7, CD44, ANKRD33, DIDO1, ZFP14, ZNF564, IMP4, RPH3A, BCL2L12, MRPL55,
REPIN1, TMEM74, SEPTIN8, RPS20, NAT8, DEPDC1, PGAM5, PSMB9, SORD, CALHM2, MOCS3, UBAP2, BICRA, OR51E1, ZBTB46, SERGEF, SLC25A15, UBE2D4, POTEH, EIF4ENIF1, ARAP3, LCN8, ACSL3, PIGP, FGFR4,
MOGAT1, MTRR, RGS22, DDX47, IFT81, RFPL2, FBLN7, ANKRD31, FAM171B, SOWAHB, SLF1, KIF4B, PSMD10, MLX, LCE1D, RAVER2, WDR45B, NECAB3, ZNF251, BIRC2, HSPB1, AIM2, TAF9B, HTR1A, SOX9,
TSSK6, USP46, CHST2, CLPSL1, TRAJ30, EYA3, RTCA, MRPL15, CACNA2D1, MMP10, C19orf53, UBXN4, PKIG, TGS1, ESS2, SLC17A7, FGFR2, SLC16A10, SYT11, ALPK2, DHX32, RAB22A, GPHRA, TKFC, PTH2R,
DPF1, ARHGEF38, SUMF2, TMEM69, SEBOX, GPATCH2L, QRFP, NYAP2, NDUFB9, IHO1, TBC1D9, ASB9, ABCA5, RANBP17, DHX15, ZNF365, CHFR, APOA2, CSK, ARMCX6, UCP2, NSG2, DENND10, VMA22, RMND1,
HLA-DQA1, TAB3, ZRANB3, HCFC1, TCL1A, PRR18, PKD2, SKAP2, MED9, BPNT1, NAT2, GIT1, ZNF785, AKAP10, WFDC6, ABCB9, PPHLN1, LY6K, TUBGCP3, NUDT18, SMCR8, CD274, HERPUD1, RORC, VTA1,
PPT1, AQP1, CPSF7, TRA2A, IGHV3-16, FHIP1A, ETHE1, CORO6, DOK6, CYP4A22, SLC2A4, SPRR1B, TMSB10, AK1, IFI35, ZNF540, PET117, KCNK10, RFPL3S, SDHB, COL23A1, CCDC28B, DNAAF4, SERPINF2, EBI3,
STOML2, NUP62, NAALADL1, MAB21L2, SPCS1, TLE1, ZNF519, TSPAN19, NSUN5, RGCC, MON1A, ENO2, RASA2, LRCOL1, IGKV1-17, STMN2, CD68, NLRP4, EEPD1, MTCH1, DMTN, LRRIQ4, RNF19B, FOXA1, PRM3,
ADAMTSL1, MBTD1, S100A4, ZNF668, DUSP26, SNRNP70, PCYT2, HAP1, ME2, RNF19A, H2BC9, DHODH, C6orf58, EPM2A, PRPF38B, SLC41A3, UVRAG, KLHDC3, GPRC5D, DLX1, CFAP44, RAD51, WWP1, CDC42SE1, RGL3,
PFKP, HIPK1, SMO, TRBV7-4, FCER2, MTMR12, SLC38A6, LIPE, ZNF429, TMPRSS13, TMEM205, IL17C, BTK, CCL11, ABL2, ZNF227, LRWD1, S1PR5, HMGB3, VCF2, MRPL37, GSTM5, LRRC38, UNG, ANKRD40,
TPT1, CCNL2, KRTAP5-4, CFAP61, IFNA2, EGR4, CDH6, TAF6, FXYD6, PIK3R1, ZNF587B, CRIP2, RWDD2B, YKT6, RELL2, RPL36A, NR2F2, PRDM11, HYAL4, CHMP7, CHST6, ZNF253, ADORA2A, MMUT, ANKMY1,
RUVBL2, TRAJ23, TSPAN2, ENTREP1, NBPF1, SARM1, DMTF1, DNM1L, CROCC2, PITPNB, ERCC6, NOVA2, PLN, BHLHA9, NUP98, GABRA5, PM20D1, LYPD6, ATIC, PRR11, TNFRSF19, IL13RA1, GPR39, ZCCHC12, GGACT,
GRIA2, DNAJB2, ADAMTS13, ZC3H8, CFAP161, KLHL4, RO60, GRHL1, CCDC171, C5AR2, NAALAD2, NME9, PPP1R35, FFAR2, IFT140, GTF2A1L, HOXB9, QSOX1, VIPR1, HOXD8, CAPN1, RNF2, MYO10, TC2N, KCNA2,
FERRY3, CTCF, C12orf42, LRRC42, VTI1B, RABL2B, CIT, TET3, SCN1A, CNTNAP3B, FAS, EOLA1, ANKZF1, MYL7, EXOG, GPX8, PTPRK, KRTAP12-3, CD55, SLCO2A1, TFAP2E, CALCR, TMED3, CACNA1C, POFUT3,
PCDHB12, ARMC8, USP3, CHEK1, HUWE1, SULT1B1, MELTF, PSMD9, VRK3, SPATA1, ST6GAL1, C4orf50, C5orf15, ANAPC15, AHNAK2, IL31RA, CLDN10, ELMO1, RPL10L, UPK2, NDRG3, OIP5, TBX19, SMAGP, ERO1B,
TOP2A, PGF, GRB2, CUL3, PIAS4, ELK1, SUV39H2, FRYL, ACTG1, STXBP5, CD300C, UTP15, OR11H6, PCDHB14, GNPDA1, SPOUT1, ETFB, ZNF471, ADIG, RPL28, KCNK18, ARMC3, CYP2U1, PRORP, E4F1,
HS6ST2, CD3E, POLM, TMEM164, NPEPL1, PITRM1, XPO7, GVQW3, PWWP2A, RPL27, PCDHGA11, METTL27, ZNF879, HSD17B13, EIF3F, FBXL15, USP9X, ANG, ITIH6, ZNF318, TMC4, CD2BP2, TNXB, PAX2, USP6NL,
SYN1, PRKAR2B, EGR1, ITGB3, TIAM2, TNFSF8, FRMD4B, DCLK2, LHX2, C11orf97, KCNJ3, A2ML1, TROAP, ADSS2, SPX, EHD3, TOP3B, IL10RB, FBXO39, GTPBP1, FASTKD3, CCDC116, SLC26A3, MLST8, DCXR,
SLC16A12, PRSS23, MX1, CKAP5, FRMD4A, USE1, CDK3, DAG1, PLSCR4, ATG16L2, MTHFD2L, LMF2, ACTRT3, LRCH4, MMP2, SLC2A12, RASSF5, PHKG2, TSC22D2, TMEM42, CASTOR1, SHISA6, GRK3, EPS8L1, WFIKKN1,
TRAV12-2, RBFA, FAM3B, TRAV2, PLEKHG1, CPNE8, LARP7, ZDHHC18, MAFK, GABRG3, FNDC11, VENTX, CYP26B1, HMHB1, BAZ2A, ANKRD18A, PRKAA1, NXN, P2RY14, TIMM10, TNFRSF9, ZNF148, KRABD1, ZFYVE16, NCOA1,
PDCL3, CELA3B, A2M, IGHV1-3, MAFF, LOC102723971, C15orf62, C2CD4A, F2R, SRF, LCP2, ZNF774, RFTN2, BCL2L1, SIPA1L2, KHNYN, NCR1, C2, IER5L, CREG1, BSCL2, HOXC9, POLR2D, ATXN7L3, IL6ST,
L3MBTL1, RASL10A, DRGX, PRIM1, CFAP410, HERC1, CACNA1G, SLC67A1-AS, MRPL14, ADI1, ANKRD20A8P, JPH4, KCNK3, TCERG1L, SCAF1, AK6, LAMB3, H2AC12, BANK1, ZNF396, GNAO1, OLFML1, TMEM141, LETMD1, TACR2,
TMC2, FZD1, ZP1, GNA12, ATP5F1C, AHSA2P, STX4, IL9, EIF4EBP1, TRIM16, GPSM2, KIF20A, INSL3, KRT82, ACTR3, STEAP1B, CCDC30, ASH2L, SLC25A30, LSM14A, GGT6, RBM39, DNAI2, RND3, TRAV40,
NAAA, KDM8, NDUFAF5, ZNF621, GPALPP1, SLC35A5, PRDX5, TRIM37, KRT3, AFDN, SIMC1, B3GALNT1, POMT2, BEX1, DDX60L, BHLHE41, PPP2R5E, COQ10B, MSANTD2, CCDC74A, PSMD6, ZNF454, CIBAR2, KIF9, MERTK,
GPR63, ACADVL, BTF3, ZNF786, PPY, SLC25A28, ADAMTSL5, TXNRD3, EYA1, IRGM, MRPL34, SGCZ, KCTD15, GNB1, XAB2, TOMM22, AEN, PTMS, RBM12, SACK1F, TRAJ48, ZNF331, ZNF570, IL17D, HMGXB3,
IQCJ-SCHIP1, ASXL3, TRDV2, FGD3, C5, CFAP126, CRYAB, RPL19, PGAM2, SPTBN1, KAT5, BEND4, HSD17B2, WDR59, SLC27A6, HHLA2, GPR160, NEUROG1, NIBAN1, MCF2L2, CASP10, ACOT1, UGGT1, SLC2A7, ALG10B,
RGPD8, GATD3, ARRDC4, CXCL6, C1orf74, PIAS3, RGS17, PRDM12, ARHGAP21, H3C1, ANKRD16, D2HGDH, SH3GLB1, DAXX, RUNDC3A, KLHDC4, TNIP2, ZBTB10, CALB2, TFPI, CDKL2, RBBP4, CIPC, SLC2A4RG, RPL10,
RPAP1, KCNQ5, SPACDR, TNNI2, UNC5B, SLC22A16, TMTC1, CHURC1, SCFD1, RPP25, LCMT1, GP9, ITPR1, FNBP1, ADRB1, KMT2B, PASK, MORN1, DNMT3A, TEX14, SOCS2, DENND6A, TSPAN4, PLK3, DHX37,
ZNF514, PF4V1, TRAJ34, STAB1, NUFIP2, MBLAC2, TNIK, SULT6B1, UBAP1, HS3ST6, SLC37A1, RANBP3, SLCO4C1, CADPS, ZFR, CDC42BPA, KIFBP, C22orf23, GDNF, CYTL1, PCDHGB7, DNAH2, SLC39A4, USP17L24, GHITM,
OCIAD1, FAM168B, NUCB2, SEMA6B, ZNF469, MNT, LVRN, ODF2L, NLRP12, CXCR1, TTC23L, OR2AJ1, COX7A2, TLCD3A, KLRF1, GNG10, MAB21L3, ASZ1, SLC6A9, RIMKLA, TMED6, CMTM2, EPHB6, SFTPC, AKTIP,
PICK1, SEMA3A, GRM4, PTGER4, FHOD1, C17orf113, GFI1, HDC, USP19, DPP6, CEP15, ZNF100, SCRG1, RDH11, CD70, RNF149, HAX1, STARD4, SLC35F5, PRSS2, BRF1, ASAP3, CLXN, ZMYND15, ZNF582,
EPB41L5, PRKCA, ZNF662, ZNF502, SHPRH, ACKR4, MEPE, CDH24, GHDC, ZNF440, EID1, SH2B3, RPL36AL, HNRNPU, IGHJ5, EFCAB7, RXRG, DENND4C, SENP1, ELAVL2, WNT10A, BTAF1, TIPE2, CHST13, TREML1,
RNF223, SETD2, CRACR2B, SFR1, CXXC5, EAPP, MTFP1, PF4, KCNG4, TPPP2, CCL20, INTS5, FZD8, TREML2, ZNF629, POLR3C, TRAV13-1, GAB1, SMC6, PPP1R16B, DNAH10OS, THUMPD2, FTSJ1, TAF7L, HBEGF,
XAGE2, FAM90A1, SPACA3, METAP1D, TGIF1, LY6G6C, SULT2B1, HSPA12A, PRR35, VPS54, CUTC, TRAK2, MPHOSPH10, IP6K2, GCG, OTOG, CER1, ZDHHC16, TMEM220, DHX57, COCH, ADORA1, PPIA, ACER1, CRB1,
SMC1B, ENHO, PCDH19, ZKSCAN7, ZNF44, PEAK1, ORAI3, RAPH1, RARS1, C15orf61, GRHL2, GOLGB1, SORT1, UBE2E1, OGFRL1, MRAP, SRP54, LILRA2, CFAP74, ASCC3, SOAT2, SMIM29, EBLN1, PRELP, PGK1,
CHST4, SQSTM1, TANGO2, MBD5, ACAT1, USP6, FAM178B, GRIN1, KLK6, PTPRT, PPP1R2B, CLASP1, TMEM184A, CENPT, DRAM2, STX10, TINAG, BCL2A1, POU3F3, LBX2, C1QL1, ZNF34, RFX5, ABTB2, NME8,
CBARP, HNRNPF, ABT1, CD177, DCAF6, ZNF576, SCAMP1, RPS13, SLC5A7, PTK6, MIF4GD, AGAP1, CARD16, ELMOD2, CHMP4C, OTUD1, FGF9, MAGI2, PPP6R2, TNFSF13B, NOTCH2, MT1E, CACNA1F, M6PR, RASSF4,
HADHA, ZNF142, RIPOR2, CALCA, HEXB, CASP8, MSRB2, ARID3A, LRP3, MTERF2, BCL2L2, MYH11, C17orf58, FOXA3, TRAPPC2B, COL11A2, PCDHGA5, ZSWIM6, TRAV29DV5, RABGAP1, COIL, DNAJB7, ATP1A1, TMEFF1, DHRS4,
ITGA1, CDCP2, TMEM43, CTF1, NEURL4, PMM1, KCNJ8, USP41P, SERPINB2, AQP2, GZMM, TMEM238, TMEM151B, MRPS7, UGT2B28, PAN3, AKAP8L, PCNX1, ZZZ3, PPP1R1B, TRIML1, XRCC1, C2orf92, RAB40C, HDHD2,
FAM135A, COL24A1, WHAMM, TAP2, ZNF304, CEBPZ, LPXN, ADAMTS19, TCHP, LRRK2, LIPT1, RAB10, NDUFA12, RTTN, ZNF846, PTS, TRBJ2-4, FAM169A, ROGDI, PVALB, SACM1L, RALA, HEATR4, SSBP2, PCOLCE2,
PHOSPHO2, ZFPL1, BRSK1, DUSP9, PCID2, KMT5B, ABLIM3, ATRAID, URGCP-MRPS24, NRCAM, NDUFAF6, INTS6, BCL10, GLUL, FURIN, MUC3A, NEK6, TMEM167B, PMFBP1, CTBP1, SIGLEC1, TERB2, ZBTB1, MFSD12, PVR,
BRD10, YAF2, HEATR6, TMEM140, VCL, MTMR2, SOBP, OR2B2, SH3TC1, MUC5B, RTF2, OAT, RUNX2, PLEK2, STIMATE-MUSTN1, FAM222A, ZNF146, SPEN, DOP1B, FAM209A, TOM1L1, TMEM278, ZNF592, PCDHA3, CMC2,
CCDC179, FUBP3, EFR3B, ZNF280B, PRRT2, LRRTM3, RERG, ADM2, ADRA1D, SLC6A17, UQCR11, GAN, MGAT4C, WNK2, PGBD4, ZNF134, FOXI2, PMEL, SERINC1, UBE2D2, ITPA, SLC27A1, PPARG, ADM, POLR1E,
NUDT19, FOXK1, RPAIN, ENDOD1, ARRDC1, SLC36A2, PLAAT2, SLX4IP, AMER1, PDGFD, ZNHIT3, MRM3, CABP7, PINLYP, EGLN3, EPS8L3, AIMP2, PPP2R2C, ABTB3, VSTM2L, RPGRIP1L, CCDC22, NAPB, ANKRD22, GNA15,
C11orf86, SLC6A5, PBXIP1, RDH14, PROX2, KIF18B, PLPP4, TUBA3C, SLIT3, ROPN1L, DBN1, ZSWIM2, DNMT3L, HID1, COPZ1, GRN, TSC22D3, ERMN, ATP6V1B2, NHERF1, MTRNR2L3, IZUMO2, POC1A, FUBP1, SCRT2,
TAGAP, SLC25A4, CRYM, MAFB, ERCC5, CAMK2G, RPS18, SHOX2, PARVA, PCBD2, MLLT6, PHC1, CCNYL1, SLC23A1, MOB1B, YTHDC1, ASAP2, FBXO8, CAP2, DUSP6, NOP2, PSMC3, KDM6A, CATSPER3, ZNF724,
ZBED11, DDX5, CLDN8, KRTAP2-3, KRTAP9-1, CXCR6, BROX, DACT3, STX7, FAT4, MKRN2, RHEB, WIPF2, RBM14, SH3RF1, DUSP8, ROR2, ZSWIM7, ZNF626, FGR, SZRD1, ACTL10, PCK1, SLC35F2, VAV2,
EFR3A, FCSK, CRY1, TMEM132A, FABP6, ZNF281, GALP, ETV5, DPYSL2, TRAJ26, ZNF618, FAM114A2, ST8SIA2, DCAF7, CSF2RA, MPPE1, C8orf74, BRIP1, DOT1L, TNFRSF10C, SDCBP2, GLIPR1L2, TCN2, ODF2, SEPTIN7,
NOTUM, C12orf60, CD22, MRPS27, RHOT1, PCNP, CRTC2, PMCH, EMC4, HARBI1, CHMP1A, ITFG1, ZNF317, TMCO5A, CRACDL, DCSTAMP, BTF3L4, NUMBL, METTL21A, RFX2, AREG, SLC4A1AP, EMC6, DRC1, FAM149B1,
LSM6, CLTC, KRT10, SOX30, ADGRB1, DPP4, TSHR, GUSB, SYN3, TRIM8, SEC23A, PMS1, TMEM52, SERP1, CHGA, JMJD1C, CLEC4E, POLI, RBPMS2, P2RY11, PNLIPRP2, CRELD1, JPH1, TJP1, GPR132,
GFRA1, L3MBTL4, FAM221B, FIGLA, PDCD2L, ATOH8, KLHL9, EVA1C, SEC13, GLYATL2, SACK1C, CDCA4, CSGALNACT2, TAF6L, SRD5A2, PCK2, C2CD4C, TOLLIP, FAAH2, DMGDH, MTSS2, ARL15, NUP62CL, GTF2H3, LYG2,
EIPR1, SUSD6, HSPA2, PCDHGA8, KCNJ10, GCC1, CXCR4, MMAA, PARS2, CYSLTR2, ANP32A, CPAP, TRBV3-1, ASB7, TMEM219, ZNF174, RNF169, ARHGAP17, USP28, FAM169BP, TM9SF3, NPY, ELFN2, NEURL1B, KLK12,
ALDOB, MED23, CPLX1, PSMC1, VGLL3, SH3BGRL3, APPL1, ITCH, STAR, LRP12, TBCA, STK26, PLTP, MRPL36, MIF, ICMT, CLEC12B, PDE10A, DESI1, HARS2, HRH3, LOXHD1, ST6GALNAC4, ULK2, RAPSN,
DLK2, SHKBP1, CDK18, CD52, ARHGAP44, ZNF383, EIF2A, LMO4, MSI2, GRP, UPB1, KLHL7, TIMM22, HPN, PUS3, TMEM38B, H2BC5, NAA16, NAGS, ZNF460, GATC, MAP2K6, FMN2, BABAM2, EGFR,
TMEM204, EIF1AY, FSD2, DDIT4L, MIR1915HG, DKKL1, KIR3DX1, PLAU, DNAJB11, DHX58, WDR55, NAE1, AIFM2, NKX3-1, TMEM63C, CSNK2B, TACC1, TLCD4, ELAVL3, EIF3H, OR4A47, LMNB1, ARHGEF35, ABCA9, SYS1-DBNDD2,
RAD51AP2, MYOF, GNB3, IL1RAP, TUSC1, HSD17B6, TRABD2A, NRF1, KRT75, KCNB2, EMSY, C19orf84, IL11, NAA15, LRRC3B, INO80B, TIMM8B, TOGARAM1, TWIST2, CDHR5, HS3ST5, CCDC88C, EML2, RPA2, WDR38,
EIF3G, LONP2, ZFP37, SYNJ2, AHSA1, TAF4B, CCDC74B, LRRC14, NPM1, SOX18, ZCCHC2, ABHD1, CA6, FBL, C14orf132, SIGLEC15, DGKK, FCRL4, ZNF43, TMEM9, BHLHE22, DIS3L, CYSRT1, NCK1, C6orf89,
PAFAH2, XPR1, DMAC1, MSTO1, G2E3, TBX18, ADPRHL1, BTNL3, POLR2J, SPAG7, NAB1, RPGRIP1, TPGS1, MYH4, BIN1, C6orf118, SECTM1, FITM1, CASP14, IPMK, ZNF114, THAP10, PDIA2, C11orf87, CYP46A1,
NMBR, NDST2, GNG4, GLIS1, GALNT8, ERAP1, FLG, RPS23, METTL26, DMRT2, CDX2, SP140, OR10G4, CHGB, BTC, SERBP1, HCCS, FOXL3, RIMS4, LIMS2, NOL4L, OLFML3, ATP5MC3, RNGTT, B3GNT7,
HSPE1, SUPT7L, ATXN1, NR5A1, TESPA1, RPL22L1, MRTFA, COX16, TRIM16L, MISP, ANKRD65, AKNAD1, MEST, RHOJ, CCDC149, CEP350, COPE, KCNJ5, VEGFC, CHRNA1, ABCA8, YBX2, FAM187B, E2F6, TTF2,
TRAV17, GABBR2, NUGGC, RPL26, ME3, CD300A, CKB, NELFB, MC4R, ZNF585A, NLRX1, ATP13A4, NID1, SYNPR, POU3F1, C14orf39, TAS1R3, HOOK3, AXDND1, MTERF4, CDC42BPB, NEU4, GAREM1, FBXW4, ZMYM3,
PLEKHH2, POLR2B, TRIM46, USH1G, PIDD1, TAFA3, TULP4, PACS2, CFAP119, LILRA1, MAK16, CETN2, RACGAP1, ANXA13, CA7, CGREF1, TET1, ACKR2, MGRN1, PDE6H, FOXP1, PPCDC, CYP39A1, SPN, IFT70B,
SMIM3, ABRAXAS1, GSK3B, SUCNR1, CRACD, ERCC6L, MAL, SLC7A4, CEBPB, LPP, GSAP, TEKT3, DCAF11, CTIF, HNRNPUL2-BSCL2, PHF23, ZPR1, HDAC11, INO80D, TMF1, SCD5, ASTL, SPICE1, TIMM13, GPATCH3,
ODAD2, LINC03041, TSPAN32, ITGAV, MKRN2OS, C19orf48P, DGKB, TCTA, HOMER2, RRAD, DAD1, CSNK1G3, ZNRF4, ISYNA1, LIN52, EXOC1L, NBEAL2, OXNAD1, ARGFX, SH3YL1, TRIM41, OR4X1, ALG5, ALPL, GTF3C5,
CHRM5, SIM2, WBP1L, SLC13A2, GPR20, PPP1R16A, CCDC185, MRFAP1, DNAJC17, CIP2A, EBAG9, SLC38A2, SKI, REST, CCT3, CAPZA2, TMEM178A, AK4, ELK3, NFKBIB, ABCG8, WDR90, BLK, PIK3CB, PLAA,
H2BC14, TRAJ61, CHRNA5, LANCL2, DFFB, HOXC6, POM121C, CFAP99, HECA, FAM181B, COXFA4L3, FA2H, SEMA6D, TBC1D22B, CDKN3, APTX, RAD54B, HDGF, PEX11G, NCOA2, BPIFC, TMEM60, MTRNR2L8, PRR15, DNAAF10,
COBLL1, RUBCN, SYTL4, RCCD1, PEDS1, TMEM79, LYNX1, RGMB, CD5, LYSMD2, TENM2, LITAFD, GHRL, LZTS1, ZNF655, NR1D1, LRFN2, DIABLO, ACTRT2, PKMYT1, ART3, GMPPA, SLC9A9, IPCEF1, ARHGAP31,
MGMT, RNF6, RNPEP, PPARD, MYCN, DCST2, CYP4Z1, PRPS1, INHBA, TTYH1, ODAD3, CAPRIN2, CFAP221, GULP1, NFYB, ISM1, SUMF1, PA2G4, PHLDB2, IGHV3-35, KCNH5, C2orf81, GGNBP2, GKAP1, KDF1,
CST9L, ITGA2B, ITGA3, THOC5, IDH3A, ZNF12, TEX26, SERPINA5, ZNF615, DYNC2H1, TMSB4X, PRR25, FBXL16, UGT2A3, VIRMA, ABCC3, ARRDC2, NIBAN2, AMDHD2, ZNF22, BTRC, DRC5, MTRNR2L1, DCTN5, BTN3A1,
LIG1, IRF8, SIRT6, HACL2, TIMP4, MBD2, GRID2IP, KNOP1, ANKRD55, PLPP6, MAP4K2, ZNF74, SMARCA4, PLEKHG7, GSTK1, ALOX15B, MYBPHL, CDR2L, EIF4EBP2, ASB15, PTCHD4, JMY, ATP1B1, ZC3H12D, NEUROD6,
FUT1, UBE2J2, ANO1, CYP2B6, MPL, CCNL1, MRPL19, ECM2, CRISPLD1, DCTN6, ODF4, STN1, P2RY12, KCNAB2, SOFU1, CYGB, SYAP1, KIAA1328, ATP5MF, CSPG5, PRP4K, ERP29, OGFOD3, STK25, LIN7B,
ANGPTL3, SAP18, TMEM125, SCRN2, PAPSS2, FMO1, ACAD9, PER2, ATP6V0B, RC3H1, AK2, CA4, LRRN1, LIN7A, CCDC154, CHP1, ZSCAN12, TEX54, PLEKHA3, MYO15B, ARL13B, PFN4, PPM1F, ATP6V1C2, IGF2BP2,
MTHFR, PIR, PTPN21, SOX7, PRSS12, TLK2, ZNF536, SMOX, RHOT2, PNMA3, LOC114841037, C19orf47, UBE2V1, ANAPC13, PSMB8, PPP1R17, ATAT1, ATAD3B, SLC1A2, SUDS3, DNAJC16, SIRAL2, ERLN, NPL, BCHE,
MT4, DOK1, NMB, CFAP100, C9orf78, TPP2, NFATC3, PARP3, HPS1, CYP4F22, CDCA7L, SCARB2, TOGARAM2, PPME1, GLIPR1L1, ARID1A, MARCHF3, AQR, HIP1, TMEM14EP, SETD6, DPPA4, MS4A2, TTC6, RAF1,
ZNF573, POU2F2, UBE2V2, DYNAP, ROBO4, HNRNPH3, ACTL7A, UBE2H, USP8, SETD4, ZNF416, S100A12, AGL, HOXC5, CSNK1G2, ILF3, GSTM4, NOL6, GCM2, TMEM253, ZNF525, SPON2, TRH, ADCY2, NR2C2,
PCSK7, ARSG, GALNT2, APOBR, KANSL1L, NPB, DHX40, UMODL1, ZFTA, CATSPER2, HRH2, ARPP19, AOPEP, AAR2, ZNF138, PTCHD3, TEX13B, LAMB4, PIANP, PSMC5, THSD8, EIF2S2, CD164L2, NLRP1, TNNI1,
FUT8, SGTB, INSIG2, TRIM36, MICB, ACYP1, H1-6, METTL24, PPP1R15B, ARC, GGA1, CCDC42, CWC27, SYNPO2, TRIT1, LPAR1, ETV7, PROP1, TRAJ21, VBP1, SMAD2, LRFN4, POLA2, CHRND, TM9SF4,
EXOC6B, VPREB1, RPS17, MIB1, U2AF2, RFX4, HMCES, ST3GAL4, PCNA, TTC32, PPARA, STK38, ROM1, ZNF726, DNM2, CSPP1, TTLL6, RORB, SH3TC2, DSC2, DCC, STON1, MYO3B, DNHD1, POU2AF1,
TNF, RUNX3, ACTG2, CAPZB, ARL14EPL, BLOC1S3, DSN1, OSBPL6, P2RX7, CDT1, RPL21, SENP3-EIF4A1, DNAAF9, MAP3K2, RALB, GRM3, CTNNA1, SMIM10L2B, LYPD4, FXR1, DLC1, NFIC, HYAL2, BRINP3, PODXL2,
LRTOMT, ERVMER34-1, PITX2, TRMO, E2F8, KRT86, ESRRA, TMEM160, MGAT5B, SF3B3, SAGE1, ZNF285, OR2AT4, GRM1, MCM9, RECQL4, RCE1, TLR10, DROSHA, DNAJC3, PPP1R9B, PTPN11, BRI3BP, BRCA1, OCEL1,
EMP3, LAMTOR1, SEC11C, MKLN1, RTN4RL2, TRIM24, TRAJ37, SLC13A3, CEP104, AMN, EML3, DUSP18, GLTPD2, INO80E, IFT25, PIK3C3, VMA21, CDR2, MC5R, TTLL11, USP24, IGLV1-36, SUGT1, CYSTM1, KLF7,
KHDRBS2, PDP2, OASL, NOXO1, DNAH5, EID2, RNF31, TRPC4, RNASE4, ADGB, CCNG1, DAGLA, LAMA5, KNTC1, SKIDA1, RNF222, SPMIP5, HEATR5A, TRMU, VSNL1, NTN4, HLA-B, CDC14B, SGPP2, CHSY3,
ITLN1, ZNF561, RPL23, ELOVL3, BEX2, TMEM106A, CPO, C4orf46, STARD3, KDR, ZNF658, COPB2, ING5, LHFPL4, UBE2L3, RRP1, ATP6V0A4, HIF1A, KLHL8, PIP5K1C, ABCD4, RPA3, LEF1, FAM163B, CAVIN2,
PXMP2, ELF3, RAD21, LEPROTL1, ALG12, TMEM184B, SKA3, KMT5C, RASA1, AKAIN1, SPIRE1, MECR, NELL1, MED14, TCEAL3, MLANA, CATSPERQ, KITLG, PPP2R5A, WAS, MED31, ABCB11, RBM25, UFC1, LZIC,
XBP1, PDC, PSD4, U2AF1, ASB8, CEP290, GKN1, TRPM3, CNNM2, SERF2, GALNT16, TEX30, TMEM41B, P2RY10, PUS10, CFAP157, ERN2, CTPS1, BSDC1, ANP32B, POLR2E, PPIP5K2, SPOPL, ARHGAP19, CPT2,
KCNU1, CAGE1, SLC23A2, VPS39, RSPH14, RRAGA, SP3, C8orf88, SMIM20, MISP3, GGN, GAREM2, SAT2, DPM3, GEMIN7, LRP1, S1PR2, AHCYL2, FBXO7, MFAP3, SLC35D1, STT3B, ING3, ABHD17B, FSCN1,
RNF26, CXorf66, PCGF2, ADORA2B, NUDT4, CRYGD, RELB, SLC19A3, NSDHL, ANKS4B, RAB3IP, PDLIM4, TRIM22, SLC25A47, TRAV24, NFKBIL1, RSPO1, RNF24, TCEA2, PCDHB16, TMIGD2, RNF126, ADARB2, TMEM17, RESP18,
TMEM267, TDP1, TACR3, MATN4, MSL2, KCNK6, SHC1, GPATCH11, SH2D1A, GPR139, RNPEPL1, NASP, HINT3, HMBS, KRT74, USP36, BDKRB1, DSG1, FCRL3, VTN, RLN2, BLCAP, CCDC197, DR1, ZBTB24,
PAM16, AAAS, ASIC3, HOXA13, ZCCHC17, LBH, JAM3, PDHA2, SNX16, MUC2, NAGPA, BPTF, CYLD, YPEL4, PIP4P2, CD93, DEPTOR, LRIT3, HLCS, MAP3K20, ZNF419, CCR10, RAD54L2, ZNF761, CYBA,
PCP4, CYP11A1, NECAB2, IGLV7-43, TIAM1, DRC7, TRMT10C, TEX46, NT5DC3, SLC35H1, CNDP1, DDX43, MRPL2, MAML3, RORA, LRRC37A3, NDUFAF4, SPIN3, C1QB, NBPF9, IKBKE, CTBP2, LTBP3, GPR6, MROH1,
SATB2, FGL2, DDX31, TMEM91, CATSPERH, CRIM1, SF1, STRN3, SREBF1, OXER1, HLA-DMB, KDM2B, SIX1, OR2L8, LCA5L, ACADM, MS4A15, FBXO36, GP1BB, ANKRD20A3P, GPR61, CREBZF, NFIX, GUCD1, UQCRC1,
FTSJ3, ZKSCAN3, SIRPA, SRMS, TREH, EPDR1, EBF2, KIAA0825, DLGAP1, PICALM, TEX19, CBLN2, HMGN4, DENND4A, FAM78B, GPM6B, SOWAHC, SLC6A19, DCTN2, PGAM1, ST20, KRT13, PPM1M, LOC101059915, RAB20,
KLF14, EPOR, TFRC, CFAP97, TSLIG3A, SETSIP, TPH2, LPIN3, OPCML, TAC1, H2AZ2, SNX18, ADGRL2, ITGA8, WDR75, EIF2S1, GATA1, MED26, IGLV3-25, IRF2, RBM17, UGT1A10, GRXCR2, BBX, DDX50,
LOC102724159, BPGM, DRC8, RSL1D1, IL12RB2, TRAPPC11, FCHO1, CCDC102B, PHF7, RPS9, OR51B2, GNPTG, PLEKHO2, OXLD1, ZNF30, ANKFN1, KAT2B, AMER3, SYNJ1, ST8SIA5, MYBPC2, LDLRAD2, TRGV5, GPR173, NPY1R,
HOXD3, ZCCHC8, CBR3, ITIH1, AGPS, SSTR2, IL22RA2, WNK3, SYNDIG1, ARMC12, EIF1AD, GCK, GANAB, GBP4, CLK3, PGD, SVEP1, SELENON, WDR73, ATP8A1, TNS2, SYT14, EXD2, DNALI1, GOLGA1,
PARN, SS18L1, FAM216A, BCAP29, QTGAL, MORC3, AURKA, HNRNPA1L3, RNF227, TOMM40L, ATP6V1G2, MLXIP, ZNF384, H2AC6, SLC25A53, TRPM7, LCE3D, HSPA8, MGA, MPV17L2, KCP, TRAV14DV4, SLC7A8, FRAS1, MNX1,
ZNHIT2, IL12RB1, IL1B, FCRL6, UIMC1, CCDC47, FANCL, APLNR, PRRG2, B3GALNT2, HTD2, SLC25A12, TRAV30, CYB561, OR5A1, RAB26, SUCLA2, IGFL2, F10, FGF1, CCER2, SDF2, WNT6, IL21R, WDR70,
KRTCAP3, MCMBP, CCN1, C8orf34, RAB6B, ACACA, BPHL, RASSF7, CCDC28A, SQOR, AQP11, MOB3C, HPDL, NISCH, HOXC12, METTL18, PDPN, C1orf50, HCFC2, WHR1, PITHD1, ZNRD2, GGT1, HLTF, CT55,
TNNI3, SPECC1, L3HYPDH, ADAM28, CD99, PGAP6, TCP1, NKAIN2, MAP3K7CL, ENTREP3, KCNA4, ETF1, GID4, YPEL1, SVBP, SCARF1, MAGEB1, SLC2A5, BCL11B, LHPP, CYP2W1, CES2, EVX2, CADM2, SCGB1D2,
SEC22C, SH3BGRL, TEPSIN, BBS1, ZC2HC1B, ANGPTL4, CENPQ, UTP3, PPCS, EXOC3L2, NRROS, ITGA10, ZNF717, IQCJ, CAPNS1, SPON1, CERS5, LEPR, CLDN6, SCGB1C1, ARL14, CRIPTO, ODAM, BARD1, FAM86B1,
CD247, OPN5, LIN28B, RABL2A, LTBP2, GMPR, MMGT1, STARD7, LAGE3, RTKN, GJB6, GDPD5, PC, RIF1, FAM110A, HINT1, FAM185A, ARPP21, GPR156, TRGV4, PRAME, EBP, GNB1L, CEP152, KBTBD8,
GJD4, ZNF670, SCN7A, TRAJ33, TRIM75, UROS, ZBTB6, PREX2, COMMD1, PARD3B, HACD2, RAB21, LRTM1, IGLC2, UBE4B, PTPN13, ATCAY, SAP30BP, FLNA, ZNF586, TRAF5, EID3, EIF1B, HBA1, PATL2,
FOCAD, SEMA4G, PKNOX1, CARF, CCDC38, DDX39B, R3HCC1, RCN2, ATG16L1, OR2V1, TLCD5, ZNF71, OSBP, LTB, SNRPG, DENR, CHID1, DEGS2, DRC11, LYZL6, NEDD4L, CFAP263, AK3, ECI1, LY6G6F,
CCDC167, DDX6, SLC4A3, PHAF1, MOCS1, PTPRE, CHI3L1, FAM227A, BORCS7, CHODL, SNAP91, THAP4, CD164, FTO, IGFALS, NOCT, SCN9A, SMTN, FNTB, P2RX5, GGA2, MRPL32, MCTS1, AP3S2, S100A7P3,
TNFRSF11B, TEKT4, GMCL1, PTK2, GOLGA8B, PRSS8, DELE1, SNX30, CFI, TLE4, SGCA, PTPN5, PDLIM5, STT3A, PIMREG, SZT2, MYL4, CCNI, CCDC175, DVL2, GPT2, SLC6A20, H1-1, TTC14, DYNC2I1,
TRMT61B, LRRTM4, ARLN, FDXR, DAB2IP, PPFIA3, IER5, UXT, GOLGA8A, ZNF500, GPSM3, ANKRA2, TDP2, ASB1, ZBTB44, BIN3, HCRTR2, RPS6KL1, NCBP2AS2, INKA2, KNL1, SEC16A, TRIM17, RHBDD2, ADH6,
ERBIN, MEI1, CDC42EP5, ARMC1, PRTG, PSMG3, PDLIM2, TRMT10B, TMEM119, COL5A1, ELAC1, COPA, SLC2A2, SPSB3, ITM2A, VMAC, GUF1, ANXA11, RGS8, FAM162A, GJA4, ADAR, JAZF1, CYP4A11, ACRV1,
ITGA5, WDR77, STRADB, VKORC1L1, THPO, KIF3A, COL19A1, SNU13, MLC1, PKM, TRIM3, SEC22B, ELOVL7, MND1, SIX3, ZBTB43, PIK3IP1, STYXL1, ZNF449, KHK, KDM7A, THG1L, ZNF568, ABCA10, CRX,
SMYD4, TMEM229B, ADGRD1, DHRS3, ELL, STK40, DNAAF11, MOXD1, RAB24, C1orf94, CDK5RAP2, RAB27B, CHCHD1, CHORDC1, MYO1B, PPP1R26, PTER, BEGAIN, BTBD16, GMEB1, FBXW7, AGBL4, IGKV2-30, TMPRSS4, MAP7D3,
PSMD4, LIN54, ALOX15, KRABD2, NPHP1, GPHN, PPM1G, TUBA4A, SMC4, CNIH3, CHCT1, F5, SMIM1, ADHFE1, STAT4, KCND1, DDX17, BOP1, WDR24, NFAT5, HMSD, CDA, GOLGA7B, ADARB1, DUS2,
ZNF439, RABL3, COL27A1, TM7SF3, PLA2G7, OGN, GPX3, CDO1, ZFYVE28, MAD2L2, DENND2C, SH3BP4, CHD2, OSBPL10, SMG6, SASH1, MXRA5, RAPGEF2, VILL, UQCRB, BIK, REEP5, ASB18, CDH8, RPL35,
ADPRH, AK8, NGEF, DNASE1L3, SMIM15, NOTCH3, NRG1, CNOT1, CEP20, PPP1R42, TRAV4, LRRC49, ZFP69B, BLACE, TNNT3, IGLV10-54, WFIKKN2, PEX13, SULT1E1, FAM219B, GP5, MUCL1, RBM20, CES3, GALNT9,
SEMA3F, GTPBP3, TOP1, GALT, CLRN2, GPR162, FAM86B2, RPA1, SLC6A8, C1orf185, RHO, VPS37C, UFD1, FAM229A, GNPNAT1, NOVA1, WWC2, RNF168, PPP1CA, KCTD12, WDR36, ARL6IP1, HNRNPR, PROB1, COL1A2,
PTOV1, PRODH2, USP45, KRT18, HNRNPH1, NPC1L1, GPX1, IFT80, NDUFC2-KCTD14, APOC3, PRDM15, FAM241B, FAM227B, IMPA2, KRTAP10-4, IDI1, TM2D1, SP6, BAIAP2L2, BYSL, THOP1, MBTPS2, FGD2, EGLN1, LAD1,
DNAJB5, WFDC10B, ZCCHC9, LCN15, YAP1, CEACAM7, BPI, RAB3D, NUDT3, SCFD2, BRSK2, METTL4, AFAP1L2, LEFTY2, FKBP1C, PHKG1, ASPH, TIPIN, KDM1B, ZNF730, TRIAP1, OR13C3, AMZ2, DTWD2, HPS3,
ZNF619, NPPA, MLIP, SLC35C1, PPIL4, CD59, ADCK5, TRAF3, VPS28, XYLT2, MAMDC2, PSMF1, RDH5, SMNDC1, KRT19, CDK11B, FSAF1, MRPS22, SLC7A7, ANO10, POT1, PILRB, PLA2G2F, SLC60A1, ARSA
